# Hdac2 (histone deacetylase 2)

Organism: Rattus norvegicus
Source: TransmiR v3, literature

Repressed microRNAs (3):
- rno-mir-19b-1: spinal cord tissue, ChIP; PMID 34971719
- rno-mir-30a: H9C2, ChIP, Luciferase reporter assay; PMID 33880587
- rno-mir-183: microglial cell isolation, ChIP; PMID 32723328
